Abdominal_adipose_tissue
Homo sapiens, Enrichr library Jensen TISSUES

Set type: genes or proteins expressed in a tissue or cell type
Resource: http://tissues.jensenlab.org/

Genes (58):
ACACA, ADIPOQ, ADIPOR1, ADIPOR2, ADRB3, AKT1, APOA1, APOB, CIDEA, CIDEC, COG2, CRP, DGAT1, DGAT2, FABP4, FASN, FNDC5, FTO, GGA1, GHRH, GHRL, GOT2, H6PD, HSD11B1, IGF1,
INS, IRS1, ITLN1, LEP, LEPR, LIPE, LPIN1, LPL, LYPLAL1, NAMPT, NISCH, NPY, PLIN1, PNPLA2, PNPLA3, PPARA, PPARG, PPARGC1A, RARRES2, RBP4, RETN, SAT1, SCD, SERPINA12, SERPINE1,
SHBG, SIRT1, SLC2A4, SREBF1, TMEM18, UCP1, UCP2, UCP3
